distal myopathy with rimmed vacuoles
Rattus norvegicus, Alliance of Genome Resources disease annotations

A distal myopathy that is characterized by adult onset of muscle weakness affecting the distal upper and lower limbs, which may result in walking difficulties, as well as proximal weakness of the shoulder girdle muscles and that has material basis in by heterozygous mutation in the SQSTM1 gene on chromosome 5q35.

Identifier: DOID:0081363
Synonyms: distal myopathy, with or without rimmed vacuoles
Parent terms: is a autosomal dominant disease; is a distal myopathy
Evidence codes: IEA electronic annotation

Associated genes (1):
- Sqstm1 (sequestosome 1): implicated via orthology, IEA based on SQSTM1 (Hsa)
